PMC4664161 F4
Homo sapiens, Enrichr library PFOCR Pathways 2023

Study: PMC4664161
Set type: genes read from a pathway figure of a published paper
Resource: https://pfocr.wikipathways.org/

Genes (9):
- TRAF6 (TNF receptor associated factor 6)
- TLR3 (toll like receptor 3)
- TLR4 (toll like receptor 4)
- MAL (mal, T cell differentiation protein (MAL blood group))
- MYD88 (MYD88 innate immune signal transduction adaptor)
- TNF (tumor necrosis factor)
- IRF7 (interferon regulatory factor 7)
- IRF3 (interferon regulatory factor 3)
- UNK (unk zinc finger)
